Organism: Homo sapiens
Source: DSigDB
Evidence: kinase inhibitor profiling, LINCS panel

Targets (16):
- HIPK4 (homeodomain interacting protein kinase 4): 14.0% of control activity at 10uM
- CDKL2 (cyclin dependent kinase like 2): 14.0% of control activity at 10uM
- CLK2 (CDC like kinase 2): 0.3% of control activity at 10uM
- CDKL5 (cyclin dependent kinase like 5): 9.4% of control activity at 10uM
- CLK1 (CDC like kinase 1): 2.2% of control activity at 10uM
- DYRK1A (dual specificity tyrosine phosphorylation regulated kinase 1A): 7.8% of control activity at 10uM
- MAPK15 (mitogen-activated protein kinase 15): 2.0% of control activity at 10uM
- MAK (male germ cell associated kinase): 4.6% of control activity at 10uM
- HIPK2 (homeodomain interacting protein kinase 2): 15.0% of control activity at 10uM
- CILK1 (ciliogenesis associated kinase 1): 2.2% of control activity at 10uM
- CDK16 (cyclin dependent kinase 16): 1.9% of control activity at 10uM
- CDK9 (cyclin dependent kinase 9): 10.0% of control activity at 10uM
- HIPK1 (homeodomain interacting protein kinase 1): 4.6% of control activity at 10uM
- CLK4 (CDC like kinase 4): 14.0% of control activity at 10uM
- DYRK1B (dual specificity tyrosine phosphorylation regulated kinase 1B): 4.0% of control activity at 10uM
- CDKL3 (cyclin dependent kinase like 3): 5.4% of control activity at 10uM

Compound: CGP60474
